MAP kinase scaffold activity
Xenopus laevis, Gene Ontology annotations

The binding activity of a molecule that functions as a physical support for the assembly of a multiprotein mitogen-activated protein kinase (MAPK) complex. Binds multiple kinases of the MAPKKK cascade, and also upstream signaling proteins, permitting those molecules to function in a coordinated way. Bringing together multiple enzymes and their substrates enables the signal to be transduced quickly and efficiently.

Identifier: GO:0005078
Synonyms: MAP-kinase scaffold protein activity
Parent terms: is a signaling adaptor activity; is a protein complex scaffold activity
Aspect: molecular function
Evidence codes: IEA electronic annotation; ISS sequence or structural similarity

Genes annotated directly (3):
- spag9.S (sperm associated antigen 9 S homeolog): enables, IEA
- mapk8ip3.L (mitogen-activated protein kinase 8 interacting protein 3 L homeolog): enables, IEA
- sh3rf1.S (SH3 domain containing ring finger 1 S homeolog): enables, ISS
